Organism: Homo sapiens
Source: Human Reference Atlas ASCT+B tables
Organ: allen brain
References: Siletti, Kimberly et al. 2022. "Transcriptomic diversity of cell types across the adult human brain." bioRxiv. https://doi.org/10.1101/2022.10.12.511898; https://doi.org/10.1101/2022.10.12.511898

Gene markers (3):
- LMX1A (LIM homeobox transcription factor 1 alpha)
- PITX2 (paired like homeodomain 2)
- EBF2 (EBF transcription factor 2)

Cell type: Splat_383, allen brain
Located in: brain
